# RP11-1017G21.4

Organism: Homo sapiens
Source: miEAA, NPInter mature

microRNAs (3):
hsa-miR-136-3p, hsa-miR-22-3p, hsa-miR-375-3p
